# muscle tendon junction (GO:0005927)

Organism: Mus musculus
Source: miEAA, GO Annotations indirect mature

microRNAs (2):
mmu-miR-136-5p, mmu-miR-9-5p
